Organism: Homo sapiens
Source: Harmonizome dataset Sanger Dependency Map Cancer Cell Line Proteomics
Set type: cell line
Association: gene-cell line associations by differential expression of genes across cell lines
Measurement: protein expression by mass spectrometry

Higher abundance (100):
ACTR1A, ALMS1, ANKH, AP2A1, AP2M1, AP2S1, ARF4, ARPC1A, ARSB, ATP13A1, BTAF1, CLIC4, CLTC, COL5A1, CRTAP, CYB5R3, DAD1, DCBLD1, DDX52, DNAJB2, DNAJB4, ELMOD2, EOGT, FBN1, FBXL20,
FN1, FZD7, GNA11, GOLT1B, GOPC, GPX8, GSE1, HIF1AN, HMOX1, IGFBP7, ITGA11, ITK, ITSN1, KDM1A, LMF2, LMO7, LRP1, LRP10, MAP2K6, MED17, MTMR11, MXRA7, MXRA8, MYDGF, MYH14,
MYH9, MYL6, NCLN, NEK7, ORC3, P3H1, P3H3, P3H4, P4HA1, P4HA2, PAWR, PDLIM5, PGRMC2, PICALM, PIR, PITPNM1, PLOD1, PLOD2, POLR3K, PPIC, PPM1L, RAB15, RAB23, RAB7B, RALGPS2,
RCN3, RPL13A, RPS16, RPS9, RSPRY1, SBF1, SCAMP4, SEC13, SEC23A, SEC24D, SEC61G, SEMA7A, SERPINE1, SFI1, SGCD, SLC39A7, SUN2, TAGLN, TAS2R13, THBS1, TPM1, TPM4, VASN, VKORC1, YIPF5

Lower abundance (96):
SMNDC1 IK CHD4 MRPS9 MRPL12 POLR2C HSPD1 BCAS2 ENY2 CISD1 SNRNP70 SPATA16 SRSF7 DNTTIP2 NDUFAF5 SNRPA RNF214 WBP11 PTBP2 PPIE SV2A GGA2 FLAD1 GFPT2 MRPS6
NOL7 CMC2 SUMO1 NDE1 CBX3 FBLL1 TPD52 CDC73 GTF3C5 BUD13 MIR513A1 THOC3 GFAP KIF3B MRPS27 MRPS23 SNRPB2 DPY30 SNRPD2 MRPS18B HSD17B8 HMGA2 LZTFL1 INPP5F CAAP1
TERF2 ALYREF DIDO1 PDCD2L SRRT CHCHD1 LOC646626 SRRM1 TOP1 SAP30BP COQ7 HSPE1 KIF2C PHF23 PRPH GINS3 POLD2 PKP4 GTF3C4 TFAM BRD4 FILIP1L TCOF1 HNRNPAB NOLC1
FABP5P11 SNRPF MRPL3 MRPL54 MRPS28 BYSL MPHOSPH10 EFNB1 DCUN1D5 NUCLEOLIN RBM8A NFYC HCFC1 SNRPE GTPBP10 UTP20 INIP CASP7 TERF2IP UBIAD1 HKDC1

Set: CHSA0011
cell line derived from -666 (Catalogue of Somatic Mutations In Cancer)
Link: https://cellmodelpassports.sanger.ac.uk/passports/SIDM00051
